Organism: Homo sapiens
Source: MSigDB 2026.2.Hs, GO biological process

Members (25):
ATP6AP1, ATP6AP2, ATP6V0A1, ATP6V0A4, ATP6V0C, ATP6V0D1, ATP6V1A, ATP6V1B1, ATP6V1B2, ATP6V1C1, ATP6V1D, ATP6V1F, ATP6V1G1, ATP6V1G2, ATP6V1G3, ATP6V1H, CLCN3, DLG4, DMXL2, PICALM, STXBP1, SYP, ZDHHC15, ZDHHC2, ZDHHC20

Gene list: GOBP_SYNAPTIC_VESICLE_MATURATION
synaptic vesicle maturation
Exact source: GO:0016188
